Organism: Rattus norvegicus
Source: Alliance of Genome Resources disease annotations
Evidence codes: IEA electronic annotation

Associated genes (4):
- Acvr2a (activin A receptor type 2A): implicated via orthology, IEA based on Acvr2a (Mmu)
- Mapk1 (mitogen activated protein kinase 1): implicated via orthology, IEA based on Mapk1 (Mmu)
- Sox11 (SRY-box transcription factor 11): implicated via orthology, IEA based on Sox11 (Mmu)
- Tfrc (transferrin receptor): implicated via orthology, IEA based on Tfrc (Mmu)

Further genes annotated to more specific terms (5):
Mymk, Rbm10, Tgds, Col11a2, Mymx

Disease: Weissenbacher-Zweymuller syndrome
An osteochondrodysplasia that results in shortened long bones and distinct facial abnormalities.
Identifier: DOID:4258
Synonyms: cleft palate 1; glossoptosis, micrognathia, and cleft palate; Piere-Robin syndrome; Pierre Robin's Sequence; Pierre Robin malformation; Pierre Robin Sequence
Parent terms: is a syndrome; is a osteochondrodysplasia; is a Jaw Abnormalities
Child terms with annotated genes: Carey-Fineman-Ziter syndrome (2); otospondylomegaepiphyseal dysplasia, autosomal dominant (1); Catel Manzke syndrome (1); TARP syndrome (1)
